otocyst mesenchyme
Mus musculus, Alliance of Genome Resources curated wild-type expression

Identifier: EMAPA:16670
Parent terms: is a inner ear mesenchyme; part of otocyst
Aspect: anatomical structure

Genes expressed here (22):
- Col2a1 (collagen, type II, alpha 1): (TS17, RNA in situ) PMID:1879363; (TS18, RNA in situ) PMID:8204907
- Zic5 (zinc finger protein of the cerebellum 5): (TS17, RNA in situ) PMID:23606270; (TS15, RNA in situ) PMID:23606270
- Apaf1 (apoptotic peptidase activating factor 1): (TS17, knock-in reporter) PMID:15105372; (TS15, knock-in reporter) PMID:15105372
- Gata3 (GATA binding protein 3): (TS17, RNA in situ) PMID:15499560; (TS17, immunohistochemistry) PMID:11793341
- Ets1 (Ets proto-oncogene 1, transcription factor): (TS15, RNA in situ) PMID:7689222
- Ntn1 (netrin 1): (TS17, RNA in situ) PMID:23971992
- Pou3f4 (POU domain, class 3, transcription factor 4): (TS17, RNA in situ) PMID:9667433
- Zic2 (zinc finger protein of the cerebellum 2): (TS15, RNA in situ) PMID:23606270; (TS17, RNA in situ) PMID:23606270
- Zic3 (zinc finger protein of the cerebellum 3): (TS15, RNA in situ) PMID:23606270; (TS17, RNA in situ) PMID:23606270
- Tbx1 (T-box 1): (TS17, knock-in reporter) PMID:12913075
- Bcl2l1 (BCL2-like 1): (TS15, RT-PCR) PMID:15105372
- Kitl (kit ligand): (TS17, RNA in situ) PMID:7521281
- Hes6 (hairy and enhancer of split 6): (TS16, RNA in situ) PMID:11044617; (TS15, RNA in situ) PMID:11044617
- Tcf15 (transcription factor 15): (TS17, RNA in situ) PMID:7597044
- Zic1 (zinc finger protein of the cerebellum 1): (TS17, RNA in situ) PMID:23606270; (TS15, RNA in situ) PMID:23606270
- Zic4 (zinc finger protein of the cerebellum 4): (TS15, RNA in situ) PMID:23606270; (TS17, RNA in situ) PMID:23606270
- Etv1 (ets variant 1): (TS15, RNA in situ) PMID:9285689
- Ret (ret proto-oncogene): (TS15, RNA in situ) PMID:8306871
- Sox9 (SRY (sex determining region Y)-box 9): (TS15, immunohistochemistry) PMID:19427409; (TS17, immunohistochemistry) PMID:19427409
- Btd (biotinidase): (TS17, immunohistochemistry) PMID:16107307
- Twist1 (twist basic helix-loop-helix transcription factor 1): (TS18, RNA in situ) PMID:1840517
- Cyp26a1 (cytochrome P450, family 26, subfamily a, polypeptide 1): (TS17, RNA in situ) PMID:16615129
